Organism: Mus musculus
Source: RegNetwork

Targets (7):
- Nkx2-1 (NK2 homeobox 1)
- Odz1
- Or10j5 (olfactory receptor family 10 subfamily J member 5)
- Tbr1 (T-box brain transcription factor 1)
- Med17 (mediator complex subunit 17)
- Irx6 (Iroquois homeobox 6)
- Tlx1 (T cell leukemia, homeobox 1)

Regulator: Emx2 (empty spiracles homeobox 2)
